L-methionine:glyoxylate transaminase activity
Gallus gallus, Gene Ontology annotations

Catalysis of the reaction: glyoxylate + L-methionine = 4-methylsulfanyl-2-oxobutanoate + glycine.

Identifier: GO:0050094
Synonyms: methionine-glyoxylate transaminase activity
Parent terms: is a L-methionine:oxo-acid transaminase activity
Aspect: molecular function
Evidence codes: IEA electronic annotation

Genes annotated directly (1):
- AADAT (aminoadipate aminotransferase): enables, IEA
